# Endometrioid Carcinoma Of Prostate

Organism: Homo sapiens
Source: Harmonizome dataset DisGeNET Gene-Disease Associations
Set type: disease
Association: gene-disease associations curated from genetic association studies
Measurement: genetic association by data aggregation from genome-wide association and other genetic association studies

Genes (7):
- ERG (ETS transcription factor ERG)
- EZH2 (enhancer of zeste 2 polycomb repressive complex 2 subunit)
- CD274 (CD274 molecule)
- PSAP (prosaposin)
- SPINK1 (serine peptidase inhibitor Kazal type 1)
- DYNLL1 (dynein light chain LC8-type 1)
- MRC1 (mannose receptor C-type 1)

Link: https://www.disgenet.org/browser/0/1/0/C0349672
